HAS2
Homo sapiens, miEAA, miRTarBase mature

microRNAs (71):
hsa-let-7a-5p, hsa-miR-106a-5p, hsa-miR-106b-5p, hsa-miR-1224-3p, hsa-miR-1234-3p, hsa-miR-1245a, hsa-miR-150-5p, hsa-miR-17-5p, hsa-miR-186-3p, hsa-miR-188-3p, hsa-miR-202-3p, hsa-miR-204-5p, hsa-miR-20a-5p, hsa-miR-20b-5p, hsa-miR-2114-3p, hsa-miR-221-5p, hsa-miR-26b-5p, hsa-miR-302a-3p, hsa-miR-302b-3p, hsa-miR-302c-3p, hsa-miR-302d-3p, hsa-miR-302e, hsa-miR-3133, hsa-miR-3176, hsa-miR-371a-5p,
hsa-miR-372-3p, hsa-miR-372-5p, hsa-miR-373-3p, hsa-miR-378a-5p, hsa-miR-3922-3p, hsa-miR-4511, hsa-miR-4659a-3p, hsa-miR-4659b-3p, hsa-miR-4668-3p, hsa-miR-4698, hsa-miR-4731-5p, hsa-miR-4757-5p, hsa-miR-488-3p, hsa-miR-5003-3p, hsa-miR-500a-5p, hsa-miR-501-5p, hsa-miR-502-5p, hsa-miR-512-3p, hsa-miR-519d-3p, hsa-miR-520a-3p, hsa-miR-520b-3p, hsa-miR-520c-3p, hsa-miR-520d-3p, hsa-miR-520e-3p, hsa-miR-520g-3p,
hsa-miR-520h, hsa-miR-526b-3p, hsa-miR-532-3p, hsa-miR-5581-3p, hsa-miR-5589-5p, hsa-miR-627-3p, hsa-miR-640, hsa-miR-6511b-5p, hsa-miR-6513-3p, hsa-miR-6744-3p, hsa-miR-6778-3p, hsa-miR-6790-3p, hsa-miR-6811-5p, hsa-miR-6821-3p, hsa-miR-6875-3p, hsa-miR-6878-3p, hsa-miR-7107-5p, hsa-miR-8063, hsa-miR-8073, hsa-miR-8079, hsa-miR-93-5p
